# psoriasis

Organism: Homo sapiens
Source: Harmonizome dataset GeneRIF Biological Term Annotations
Set type: biological term
Association: gene-biological term associations from literature-supported statements describing functions of genes
Measurement: association by literature curation

A common genetically determined, chronic, inflammatory skin disease characterized by rounded erythematous, dry, scaling patches. The lesions have a predilection for nails, scalp, genitalia, extensor surfaces, and the lumbosacral region. Accelerated epidermopoiesis is considered to be the fundamental pathologic feature in psoriasis. (Experimental Factor Ontology, EFO_0000676)

Genes (350):
ACE, ACKR1, ACKR2, ADAM17, ADAM33, ADIPOQ, AGER, AHR, AKT1, ANXA6, APOE, AREG, ATG16L1, AURKA, AURKB, B3GAT1, BANK1, BCL2, BIRC5, BSG, C3, C4A, C4B, C6orf15, CA2,
CADM2, CAMP, CARD14, CASP3, CASP5, CAT, CAV1, CCHCR1, CCL17, CCL2, CCL20, CCL21, CCL27, CCL3, CCL4, CCL4L1, CCL4L2, CCR2, CCR5, CCR6, CCR7, CD14, CD1D, CD209, CD226,
CD34, CD40, CD40LG, CD99, CDH13, CDK6, CDSN, CFB, CHI3L1, CHRNA6, CHRNB3, CLDN1, CLDN4, CLDN7, CMKLR1, COMT, CRH, CRHR1, CRP, CSMD1, CSTA, CTLA4, CTSL, CX3CL1, CX3CR1,
CXCL16, CXCL8, CXCR6, CYP1A1, CYSLTR2, DCSTAMP, DEFB4A, DPP4, DST, DUSP1, EDN1, ELANE, EPAS1, ERAP1, EZH2, EZR, F13A1, F2RL1, FLG, FLT4, FOSL1, FOXO1, FOXP3, GCG, GJB2,
GLP1R, GPX1, GRIN1, GSTM1, HAVCR2, HAX1, HBEGF, HES1, HIF1A, HLA-A, HLA-B, HLA-C, HLA-DQA1, HLA-DQA2, HLA-DQB1, HLA-DRB1, HLA-DRB4, HLA-E, HLA-G, HMGB1, HP, HPSE, HRH4, HSPB1, HTR2A,
ID1, IFIH1, IFN1@, IFNG, IFNL3, IGFBP7, IL10, IL12B, IL13, IL13RA1, IL13RA2, IL15, IL17A, IL17F, IL17RA, IL18, IL18R1, IL1B, IL1RN, IL2, IL20, IL20RA, IL20RB, IL21, IL22,
IL22RA1, IL23A, IL23R, IL27, IL33, IL36A, IL36G, IL36RN, IL37, IL4, IL6, IRF1, IRF2, IRF4, IRF5, ITGA1, ITGB1, ITLN1, JUN, KIR2DL5A, KIR2DS1, KLRC2, KRT16, KRT17, LAMP3,
LCE3B, LCE3C, LCE3D, LCN2, LEP, LGALS1, LNPEP, LPA, LRIG1, LRIG2, LRIG3, LST1, LTA, LYNX1, MAPK1, MAPK3, MBL2, MGST2, MICA, MIF, MIR125B1, MIR143, MIR19A, MIR203A, MIR21,
MIR210, MIR221, MIR222, MIR223, MIR31, MIR4516, MIR492, MKI67, MMP1, MMP12, MMP2, MMP9, MSMO1, MSN, MTHFR, MTOR, NAMPT, NAT1, NAT2, NCOA5, NCR2, NFKB1, NFKB2, NGF, NHERF1,
NLRP3, NOD2, NOS2, NOS3, NOTCH1, NOTCH2, NOTCH4, NR3C1, NR4A2, OCLN, PEPD, PF4, PGLYRP1, PGLYRP3, PGLYRP4, PIAS4, PIK3CA, PON1, POU5F1, PPARA, PPARD, PPARG, PPBPP1, PRDX2, PRKCZ,
PRL, PSIP1, PSMB8, PSMB9, PSORS1C1, PSORS1C2, PSORS4, PTPN22, PTX3, RARRES2, RBP4, REG3A, REL, RELA, RETN, RIGI, RNF114, RPS6KA4, RPS6KA5, RPTOR, RUNX1, RXRB, S100A4, S100A7, S100B,
SDC1, SDR16C5, SELPLG, SEMA3A, SERPINA12, SERPINB3, SERPINB5, SERPINF1, SHBG, SLC12A8, SLC2A1, SLC6A4, SLPI, SMAD7, SOD2, SPP1, SPRR1A, SPRR1B, SPRR2A, SPRR2B, SPRR2D, SPRR2E, SPRR2F, SPRR2G, SPRR3,
SPRR4, STAT3, STAT4, STIP1, SUMO4, TAC1, TACR1, TAP1, TAP2, TGFB1, TGFBR1, TGM5, TIMP3, TJP1, TLR2, TLR4, TMPRSS11D, TNF, TNFAIP3, TNFRSF10A, TNFRSF10B, TNFRSF11A, TNFRSF11B, TNFRSF1A, TNFRSF1B,
TNFRSF25, TNFRSF6B, TNFSF10, TNFSF11, TNFSF12, TNFSF15, TNFSF8, TNIP1, TP53, TP63, TRAF3IP2, TRD, TRG, TRIM32, TSPO, UBE2N, USP15, VDR, VEGFA, VEGFC, WIF1, WLS, WNT5A, ZNF148, ZNF750
